Organism: Homo sapiens
Source: Enrichr library ENCODE and ChEA Consensus TFs from ChIP-X
Set type: target genes near binding peaks of a transcription factor in ChIP experiments

Genes (178):
AIDA, AKT1S1, ALDH16A1, AMZ2P1, AP4M1, ARIH1, ATG2A, ATXN2L, BAZ2A, BCKDHA, BNIP3L, BPTF, BRD3, BROX, BTG1, CBLL1, CCDC28A, CCDC59, CD55, CDK4, CDKN2D, CECR3, CITED2, CLIC4, CLP1,
CNOT2, CORO1C, CSAD, CSNK1A1, CTDSP2, CXXC4, DCP1B, DDX11L2, DHTKD1, DHX40, DISC1, DPAGT1, DUSP11, DUSP4, EIF4B, EPC2, EPN1, ESYT1, EXOSC5, EXT1, FAM8A1, FBXO32, FNTA, FOXP1, FOXP2,
FRAT1, FUZ, GALE, GJD2, GPR19, GRK4, HBP1, HDAC7, HERPUD2, HIBADH, HIRA, HMGB2, HNRNPD, IER2, IFT20, IRS2, ISG20, JUNB, JUND, KAT6A, KIAA0586, KIZ, KLHDC2, LOC100288069, LOC100507462,
LYSMD3, MAML3, MARCHF8, MAZ, MBD6, MCM7, METTL25, MIR3124, MIR3175, MIR3188, MNT, MRPL40, MSL2, MST1P2, NAB2, NBPF1, NDRG1, NEK7, NFE2L2, NFIA, NOP14, OGFOD2, OPA1, OSBPL2, OSR2,
PABPC1, PCBP2, PCMTD1, PHLPP1, PIGG, PIH1D1, PIK3IP1, POLR2A, POLR2L, PPOX, PPP1CB, PPP1CC, PRKRIP1, RABL2B, RAP2A, RIF1, RLIM, RO60, RPL27, RRAS, SAP30, SCAF1, SCAF11, SEC22A, SEC31A,
SELENOH, SEPTIN7P2, SH3BP5L, SIDT2, SINHCAF, SKIDA1, SLBP, SLC25A45, SMIM14, SPAST, SPOP, SPRED2, SPRY2, SREBF2, STK3, STX10, STX16, STX16-NPEPL1, TAB1, TBC1D15, TBC1D17, TBL1X, TCEA1, THSD1P1, TIMM9,
TNFAIP1, TNRC18, TPRG1L, TRAPPC9, TRIB1, TSC22D4, TSFM, TSPAN4, UBA6, UBALD1, UBE2B, UBE2Q1, UBE2W, UBL7, UCHL5, WASF2, WBP2, WDR48, WDR74, YTHDC1, ZBTB4, ZNF10, ZNF250, ZNF395, ZNF721,
ZNF740, ZNHIT3, ZNRD2

Gene set: FOXP2_ENCODE
